negative regulation of interleukin-2-mediated signaling pathway
Bos taurus, Gene Ontology annotations

Any process that stops, prevents or reduces the frequency, rate or extent of interleukin-2-mediated signaling pathway.

Identifier: GO:1902206
Synonyms: down regulation of IL-2-mediated signaling pathway; down regulation of interleukin-2-mediated signaling pathway; down regulation of interleukin-2-mediated signalling pathway; down-regulation of IL-2-mediated signaling pathway; down-regulation of interleukin-2-mediated signaling pathway; down-regulation of interleukin-2-mediated signalling pathway
Parent terms: is a negative regulation of cytokine-mediated signaling pathway; is a regulation of interleukin-2-mediated signaling pathway
Regulates: negatively regulates interleukin-2-mediated signaling pathway
Aspect: biological process
Evidence codes: IEA electronic annotation

Genes annotated directly (1):
- PTPN2 (protein tyrosine phosphatase non-receptor type 2): involved in, IEA
